Lissencephaly 1
Homo sapiens, Enrichr library Rare Diseases GeneRIF Gene Lists

Set type: genes associated with a disease
Resource: https://www.ncbi.nlm.nih.gov/gene/about-generif

Genes (16):
CENPF, RELN, BHLHA9, INTS13, CRK, RANBP9, MKLN1, DCX, ARX, BICD2, EML1, NDEL1, YWHAE, PAFAH1B1, NDE1, DISC1
